# establishment of Sertoli cell barrier

Organism: Bos taurus
Source: Gene Ontology annotations
Aspect: biological process
Evidence codes: ISS sequence or structural similarity

Establishment of a structure near the basement membrane in adjacent Sertoli cells of the seminiferous epithelium for maintaining spermatogenesis. The structure consists of tight junctions, basal ectoplasmic specializations, and desmosome-like junctions.

Genes annotated directly (1):
- RAB13 (RAB13, member RAS oncogene family): involved in, ISS

Identifier: GO:0097368
Synonyms: establishment of blood-testis barrier; establishment of BTB; establishment of SCB
Parent terms: is a Sertoli cell development
